Forearm undergrowth
Homo sapiens, Human Phenotype Ontology gene annotations

Forearm shortening because of underdevelopment of one or more bones of the forearm.

Identifier: HP:0009821
Synonyms: Hypoplasia involving forearm bones; Short forearm bones; Short forearms; Shortened forearm
Parent terms: is a Short long bone; is a Aplasia/hypoplasia involving forearm bones; is a Upper limb undergrowth
Child terms with annotated genes: Hypoplasia of the radius (45); Hypoplasia of the ulna (57); Short forearm (2)

Genes with this phenotype in their diseases (5):
- SHOX (SHOX homeobox): SHOX-related short stature (ORPHA:314795, very frequent)
- DONSON (DNA replication fork stabilization factor DONSON): microcephaly-micromelia syndrome (OMIM:251230)
- EXT1 (exostosin glycosyltransferase 1): Multiple osteochondromas (ORPHA:321, occasional)
- EXT2 (exostosin glycosyltransferase 2): Multiple osteochondromas (ORPHA:321, occasional)
- RECQL4 (RecQ like helicase 4): Baller-Gerold syndrome (OMIM:218600, 1/6)

Further genes annotated to more specific terms (73):
NOG, RBM8A, NIPBL, FGFR2, COL2A1, BRIP1, FANCM, CCNQ, PRKAR1A, CUL7, OBSL1, SALL4, FANCD2, TBX5, SCARF2, TBC1D32, ALG12, APC, MAD2L2, RBM10, RFWD3, BMPR1B, TBX3, RAD51C, CHN1,
FANCE, FANCL, ESCO2, BRCA2, ATR, FANCA, IHH, FANCF, DHODH, AFF4, EIF4A3, CHD7, NPR2, DYNC2H1, RPL26, BRCA1, LRP4, B2M, XRCC2, EXOC6B, FAAP100, GSC, SF3B4, PDE4D, PIGT,
CHST3, PALB2, TRIP11, FANCG, SLX4, UBE2T, FGFR3, DVL1, IFT81, RAD51, FANCI, MAFB, WNT7A, CCDC8, ROR2, FANCB, ERCC4, VPS35L, JAG1, FANCC, FGF10, RPS19, GDF5
